# Trimetazidine (TMZ)

Organism: Homo sapiens
Source: miEAA, SM2miR mature

microRNAs (1):
hsa-miR-21-5p
